RPN2 (Homo sapiens): relations recorded in curated interaction databases

RPN2 interacts with AAAS (BioGRID) [PMID 34079125]; AAR2 (BioGRID) [PMID 35271311]; ABCA4 (BioGRID) [PMID 36168628]; ABHD12 (BioGRID) [PMID 34079125, 36168628]; ACBD3 (BioGRID) [PMID 34079125]; ACBD5 (BioGRID) [PMID 34079125]; ACE2 (BioGRID) [PMID 34709727]; ACO1 (BioGRID) [PMID 36168628]; ACP3 (BioGRID) [PMID 28675297]; ACSL3 (BioGRID) [PMID 34079125, 36168628]; ACSL4 (BioGRID) [PMID 36168628]; ADAM17 (BioGRID) [PMID 34079125]; ADCY9 (BioGRID) [PMID 34079125]; ADRB2 (BioGRID) [PMID 23798571]; ADRM1 (IntAct/BioGRID/HPRD) [PMID 16990800, 24811749, 36168628]; AGPAT1 (BioGRID) [PMID 34079125]; AGR2 (BioGRID) [PMID 30575818]; AHCYL1 (BioGRID) [PMID 36168628]; AK1 (BioGRID) [PMID 36168628]; AKAP1 (BioGRID) [PMID 34079125]; ALCAM (BioGRID) [PMID 36168628]; ALDH1A3 (BioGRID) [PMID 36168628]; ALDH3A2 (BioGRID) [PMID 34079125]; ALG8 (IntAct/BioGRID) [PMID 28514442]; ANKLE2 (BioGRID) [PMID 34079125].
RPN2 interacts with ANO10 (BioGRID) [PMID 34079125]; ANO6 (BioGRID) [PMID 34079125]; ANPEP (BioGRID) [PMID 34709727]; AP2A1 (BioGRID) [PMID 36168628]; APBB1 (BioGRID) [PMID 35271311]; APOB (IntAct/BioGRID) [PMID 28514442, 33961781]; APOL2 (BioGRID) [PMID 34079125]; ARAF (BioGRID) [PMID 29777862]; ARF1 (BioGRID) [PMID 34079125]; ARF5 (BioGRID) [PMID 34079125]; ARF6 (IntAct) [PMID 17353931]; ARFGAP3 (BioGRID) [PMID 34079125]; ARFIP1 (BioGRID) [PMID 36168628]; ARHGAP1 (BioGRID) [PMID 34079125]; ARHGAP24 (BioGRID) [PMID 36168627]; ARHGEF1 (BioGRID) [PMID 36168628]; ARL2 (BioGRID) [PMID 36168628]; ARL6IP5 (BioGRID) [PMID 34079125]; ARPC1A (BioGRID) [PMID 36168628]; ARRB2 (IntAct/BioGRID) [PMID 17620599]; ASXL2 (BioGRID) [PMID 35271311]; ATAD1 (BioGRID) [PMID 34079125]; ATAD3A (BioGRID) [PMID 34079125]; ATF1 (BioGRID) [PMID 25192599]; ATL1 (BioGRID) [PMID 34079125].
RPN2 interacts with ATL2 (BioGRID) [PMID 34079125]; ATP13A1 (BioGRID) [PMID 34079125]; ATP1A1 (BioGRID) [PMID 34079125]; ATP2A2 (BioGRID) [PMID 34079125]; ATP2B1 (BioGRID) [PMID 34079125]; ATP2B4 (BioGRID) [PMID 36168628]; ATP5F1A (BioGRID) [PMID 22939629]; ATP6AP2 (BioGRID) [PMID 34079125]; ATXN10 (BioGRID) [PMID 36168628]; AUP1 (BioGRID) [PMID 21857022, 34079125]; AXL (IntAct/BioGRID) [PMID 35384245]; B3GAT1 (BioGRID) [PMID 34079125]; BABAM2 (IntAct/BioGRID) [PMID 19615732]; BAG1 (BioGRID) [PMID 34428256]; BAX (BioGRID) [PMID 36168628]; BCAP31 (BioGRID) [PMID 34079125]; BCCIP (BioGRID) [PMID 36168628]; BET1 (IntAct/BioGRID) [PMID 29568061]; BIRC3 (BioGRID) [PMID 30948266]; BOLA2 (BioGRID) [PMID 36168628]; BOLA2B (BioGRID) [PMID 36168628]; BPNT2 (BioGRID) [PMID 36168628]; BRD7 (BioGRID) [PMID 30940648]; BRI3BP (BioGRID) [PMID 34079125]; BSG (BioGRID) [PMID 34709727].
RPN2 interacts with BTN3A3 (BioGRID) [PMID 34079125]; C1QBP (BioGRID) [PMID 36168628]; C2CD2L (BioGRID) [PMID 34079125]; CAD (BioGRID) [PMID 36168628]; CADM1 (BioGRID) [PMID 36168628]; CAMK2D (BioGRID) [PMID 36168628]; CAMLG (BioGRID) [PMID 34079125]; CANX (IntAct/BioGRID) [PMID 22045338, 22939629, 26344197, 29568061, 34079125, 35271311]; CARHSP1 (BioGRID) [PMID 36168628]; CAV2 (IntAct/BioGRID) [PMID 31980649]; CBR3 (BioGRID) [PMID 36168628]; CCDC47 (BioGRID) [PMID 34079125, 35271311]; CDC42 (BioGRID) [PMID 31871319]; CDC73 (BioGRID) [PMID 27462432]; CDCA3 (BioGRID) [PMID 34079125]; CDK5RAP3 (BioGRID) [PMID 34079125]; CDK7 (BioGRID) [PMID 36042349]; CDK9 (BioGRID) [PMID 27684187]; CDKAL1 (BioGRID) [PMID 34079125]; CEMIP2 (BioGRID) [PMID 36168628]; CERS1 (BioGRID) [PMID 34079125]; CERS2 (BioGRID) [PMID 34079125]; CFTR (IntAct) [PMID 29924966, 36012204]; CHMP7 (BioGRID) [PMID 34079125]; CISD2 (BioGRID) [PMID 34079125].
RPN2 interacts with CIT (BioGRID) [PMID 31586073]; CKAP4 (BioGRID) [PMID 34079125]; CKAP5 (BioGRID) [PMID 36168628]; CLASP1 (BioGRID) [PMID 36168628]; CLCC1 (BioGRID) [PMID 34079125]; CLCN7 (BioGRID) [PMID 34079125]; CLEC4D (BioGRID) [PMID 34709727]; CLEC4E (BioGRID) [PMID 34709727]; CLGN (BioGRID) [PMID 26344197, 34079125]; CLN3 (IntAct/BioGRID) [PMID 20562859, 23464991]; CLPTM1 (BioGRID) [PMID 34079125]; CLPTM1L (BioGRID) [PMID 34079125]; CLSTN1 (BioGRID) [PMID 33961781]; CNOT1 (BioGRID) [PMID 36168628]; CNR2 (IntAct/BioGRID) [PMID 31616248]; COQ8A (IntAct/BioGRID) [PMID 32707033]; CORO1B (BioGRID) [PMID 36168628]; COX15 (IntAct/BioGRID) [PMID 29128334]; COX5B (BioGRID) [PMID 36168628]; CPD (BioGRID) [PMID 34079125]; CPNE2 (BioGRID) [PMID 36168628]; CPT1A (BioGRID) [PMID 36168628]; CRIP2 (BioGRID) [PMID 36168628]; CRTAP (BioGRID) [PMID 36168628]; CSPG4 (BioGRID) [PMID 36168628].
RPN2 interacts with CSRP2 (BioGRID) [PMID 36168628]; CST6 (BioGRID) [PMID 36168628]; CTBP1 (IntAct) [PMID 31041561]; CTCF (BioGRID) [PMID 30459231]; CTHRC1 (BioGRID) [PMID 36168628]; CTNNA1 (BioGRID) [PMID 36168628]; CTSB (BioGRID) [PMID 34709727]; CTSL (BioGRID) [PMID 34709727]; CTSS (BioGRID) [PMID 34709727]; CUL2 (BioGRID) [PMID 36168628]; CUL3 (IntAct/BioGRID) [PMID 21145461, 35563538]; CUL7 (BioGRID) [PMID 31343991]; CYB5A (BioGRID) [PMID 34079125, 35271311]; CYB5B (BioGRID) [PMID 34079125]; CYB5R1 (BioGRID) [PMID 36168628]; CYB5R2 (BioGRID) [PMID 36168628]; CYB5R3 (BioGRID) [PMID 31536960, 34079125, 35271311]; CYFIP2 (BioGRID) [PMID 36168628]; CYP51A1 (BioGRID) [PMID 34079125]; DAD1 (IntAct/BioGRID) [PMID 28514442, 31831667, 35271311]; DCTN1 (BioGRID) [PMID 36168628]; DDOST (IntAct/BioGRID) [PMID 26344197, 28514442, 31831667, 33961781, 34079125, 35271311]; DDR2 (IntAct/BioGRID) [PMID 35384245]; DDRGK1 (BioGRID) [PMID 32807901, 34079125]; DDX39B (BioGRID) [PMID 26344197, 35973989].
RPN2 interacts with DDX54 (BioGRID) [PMID 34079125]; DEPDC1B (BioGRID) [PMID 34079125]; DERA (BioGRID) [PMID 36168628]; DERL2 (IntAct/BioGRID) [PMID 22119785]; DGKE (BioGRID) [PMID 34079125]; DHCR7 (BioGRID) [PMID 34079125]; DHRS7 (BioGRID) [PMID 34079125]; DHX30 (BioGRID) [PMID 36168628]; DLST (IntAct/BioGRID) [PMID 29128334]; DMXL1 (BioGRID) [PMID 35271311]; DNAJB12 (BioGRID) [PMID 35271311]; DNAJC1 (BioGRID) [PMID 34079125]; DNAJC13 (BioGRID) [PMID 36168628]; DNAJC16 (BioGRID) [PMID 34079125]; DNAJC30 (BioGRID) [PMID 33957083]; DNAJC8 (BioGRID) [PMID 36168628]; DNAJC9 (BioGRID) [PMID 36168628]; DOCK8 (IntAct/BioGRID) [PMID 32203420]; DOLPP1 (BioGRID) [PMID 34079125]; DPM3 (BioGRID) [PMID 36168628]; DPP4 (BioGRID) [PMID 34709727]; DPYSL4 (BioGRID) [PMID 36168628]; DSC2 (BioGRID) [PMID 34079125]; DSG2 (BioGRID) [PMID 35271311]; DSG4 (IntAct/BioGRID) [PMID 28514442, 33961781].
RPN2 interacts with DTYMK (BioGRID) [PMID 36168628]; ECM1 (BioGRID) [PMID 36168628]; ECPAS (IntAct) [PMID 24811749]; EDEM3 (BioGRID) [PMID 28366632]; EEA1 (BioGRID) [PMID 36168628]; EED (BioGRID) [PMID 24457600]; EFTUD2 (BioGRID) [PMID 28515276]; EGFR (BioGRID) [PMID 36168628]; EHD3 (BioGRID) [PMID 36168628]; EHD4 (BioGRID) [PMID 36168628]; EI24 (BioGRID) [PMID 34079125]; EIF2AK3 (IntAct/BioGRID) [PMID 28514442, 33961781, 34079125, 35271311]; EIF3D (BioGRID) [PMID 36168628]; ELOVL2 (BioGRID) [PMID 34079125]; EMC1 (BioGRID) [PMID 27342126, 36168628]; EMC2 (BioGRID) [PMID 27342126, 35271311]; EMC4 (BioGRID) [PMID 27342126, 35271311]; EMC7 (BioGRID) [PMID 34079125]; EMC8 (BioGRID) [PMID 34079125, 35271311]; EMD (BioGRID) [PMID 34079125, 35271311]; EP300 (BioGRID) [PMID 33742100]; EPHA10 (IntAct/BioGRID) [PMID 35384245]; EPHA8 (IntAct/BioGRID) [PMID 35384245]; EPRS1 (BioGRID) [PMID 26344197]; ERGIC1 (BioGRID) [PMID 34079125, 36168628].
RPN2 interacts with ESR1 (IntAct/BioGRID) [PMID 21182205]; ESR2 (BioGRID) [PMID 29509190]; ESYT1 (BioGRID) [PMID 34079125]; ESYT2 (BioGRID) [PMID 34079125]; ETFB (BioGRID) [PMID 36168628]; EZH2 (IntAct/BioGRID/HPRD) [PMID 16169070, 36517590]; FABP7 (BioGRID) [PMID 36168628]; FADS2 (BioGRID) [PMID 34079125]; FAF1 (BioGRID) [PMID 24885147]; FAF2 (BioGRID) [PMID 34079125]; FAM114A2 (BioGRID) [PMID 34079125]; FAM20C (BioGRID) [PMID 32149426]; FAM241A (IntAct/BioGRID) [PMID 28514442, 33961781, 34079125, 35271311]; FAM3C (BioGRID) [PMID 36168628]; FBN3 (IntAct/BioGRID) [PMID 21900206]; FBXO25 (BioGRID) [PMID 20473970]; FBXO6 (BioGRID) [PMID 22268729, 32409323]; FBXW7 (BioGRID) [PMID 29346117]; FDFT1 (BioGRID) [PMID 34079125]; FIS1 (BioGRID) [PMID 36168628]; FKBP10 (BioGRID) [PMID 36168628]; FKBP3 (BioGRID) [PMID 36168628]; FKBP8 (BioGRID) [PMID 34079125, 35271311]; FKBP9 (BioGRID) [PMID 36168628]; FLII (BioGRID) [PMID 36168628].
RPN2 interacts with FMNL3 (BioGRID) [PMID 36168628]; FNDC3A (BioGRID) [PMID 34079125]; FRAS1 (BioGRID) [PMID 34079125]; FURIN (BioGRID) [PMID 34709727]; FUS (BioGRID) [PMID 25192599]; G3BP2 (BioGRID) [PMID 36168628]; GABRA1 (BioGRID) [PMID 36030824]; GAK (BioGRID) [PMID 36168628]; GALK2 (BioGRID) [PMID 36168628]; GALNT2 (BioGRID) [PMID 36168628]; GCLM (BioGRID) [PMID 36168628]; GDI1 (BioGRID) [PMID 36168628]; GGH (BioGRID) [PMID 36168628]; GGT7 (BioGRID) [PMID 34079125]; GHDC (BioGRID) [PMID 36168628]; GLRX3 (BioGRID) [PMID 36168628]; GLTP (BioGRID) [PMID 36168628]; GMPPB (BioGRID) [PMID 36168628]; GNAI2 (BioGRID) [PMID 36168628]; GNE (BioGRID) [PMID 36168628]; GNL1 (BioGRID) [PMID 36168628]; GOLGA3 (BioGRID) [PMID 34079125]; GORASP2 (BioGRID) [PMID 34079125]; GPAT3 (BioGRID) [PMID 34079125, 36168628]; GPAT4 (BioGRID) [PMID 34079125].
RPN2 interacts with GPD2 (BioGRID) [PMID 36168628]; GPR182 (BioGRID) [PMID 33961781]; GPR89A (BioGRID) [PMID 34079125]; GPR89B (BioGRID) [PMID 34079125]; GRAMD1A (BioGRID) [PMID 34079125]; GSTK1 (IntAct/BioGRID) [PMID 17353931, 36168628]; GYG1 (BioGRID) [PMID 36168628]; H2AX (IntAct/BioGRID) [PMID 20000738]; H2AZ2 (BioGRID) [PMID 36168628]; H3C1 (BioGRID) [PMID 34079125]; H3C10 (BioGRID) [PMID 34079125]; H3C11 (BioGRID) [PMID 34079125]; H3C12 (BioGRID) [PMID 34079125]; H3C2 (BioGRID) [PMID 34079125]; H3C3 (BioGRID) [PMID 34079125]; H3C4 (BioGRID) [PMID 34079125]; H3C6 (BioGRID) [PMID 34079125]; H3C7 (BioGRID) [PMID 34079125]; H3C8 (BioGRID) [PMID 34079125]; H4C1 (BioGRID) [PMID 30804502, 34079125]; H4C11 (BioGRID) [PMID 30804502, 34079125]; H4C12 (BioGRID) [PMID 30804502, 34079125]; H4C13 (BioGRID) [PMID 30804502, 34079125]; H4C14 (BioGRID) [PMID 30804502, 34079125]; H4C15 (BioGRID) [PMID 30804502, 34079125].
RPN2 interacts with H4C16 (BioGRID) [PMID 30804502, 34079125]; H4C2 (BioGRID) [PMID 30804502, 34079125]; H4C3 (BioGRID) [PMID 30804502, 34079125]; H4C4 (BioGRID) [PMID 30804502, 34079125]; H4C5 (BioGRID) [PMID 30804502, 34079125]; H4C6 (BioGRID) [PMID 30804502, 34079125]; H4C8 (BioGRID) [PMID 30804502, 34079125]; H4C9 (BioGRID) [PMID 30804502, 34079125]; HACD1 (IntAct/BioGRID) [PMID 28330616]; HACD3 (BioGRID) [PMID 36168628]; HADHB (BioGRID) [PMID 31536960]; HDAC5 (BioGRID) [PMID 21081666]; HDGF (BioGRID) [PMID 36168628]; HDLBP (BioGRID) [PMID 36168628]; HEPHL1 (IntAct/BioGRID) [PMID 28514442, 33961781]; HEXIM1 (BioGRID) [PMID 29845934]; HINT1 (BioGRID) [PMID 36168628]; HLA-A (BioGRID) [PMID 34079125]; HLA-C (BioGRID) [PMID 34079125]; HM13 (BioGRID) [PMID 34079125]; HMGCR (BioGRID) [PMID 34079125]; HMGCS1 (BioGRID) [PMID 36168628]; HMOX2 (BioGRID) [PMID 34079125]; HRG (BioGRID) [PMID 36168628]; HSD17B12 (BioGRID) [PMID 34079125].
RPN2 interacts with HSP90B1 (BioGRID) [PMID 26344197, 34079125, 35271311]; HSPA1A (BioGRID) [PMID 32687490, 34079125]; HSPA1B (BioGRID) [PMID 32687490, 34079125]; HSPA2 (BioGRID) [PMID 36168628]; HSPA5 (BioGRID) [PMID 33957083, 36042349]; HSPA7 (BioGRID) [PMID 32687490, 34079125]; HSPA8 (BioGRID) [PMID 32687490]; HUWE1 (BioGRID) [PMID 36168628]; HYOU1 (BioGRID) [PMID 34079125]; IGF1R (IntAct/BioGRID) [PMID 35384245]; IGF2R (BioGRID) [PMID 34079125]; IGSF8 (BioGRID) [PMID 36168628]; IKBIP (BioGRID) [PMID 36168628]; IL36G (BioGRID) [PMID 36168628]; ILF3 (BioGRID) [PMID 22939629]; INF2 (BioGRID) [PMID 34079125]; INSR (IntAct/BioGRID) [PMID 35384245]; IPO5 (BioGRID) [PMID 26344197]; IPO9 (BioGRID) [PMID 26344197]; IRF2BP2 (BioGRID) [PMID 36168628]; ISG15 (IntAct/BioGRID) [PMID 26259872, 34599178]; ITFG1 (BioGRID) [PMID 25437307]; ITGA4 (BioGRID) [PMID 36168628]; ITGB1 (BioGRID) [PMID 34079125]; ITPR1 (BioGRID) [PMID 34079125].
RPN2 interacts with ITPR2 (BioGRID) [PMID 34079125]; ITPR3 (BioGRID) [PMID 34079125]; JAG2 (BioGRID) [PMID 34079125]; JPH1 (BioGRID) [PMID 34079125]; JUN (IntAct) [PMID 25609649]; KAT6A (BioGRID) [PMID 35271311]; KAT7 (BioGRID) [PMID 35271311]; KCNB2 (BioGRID) [PMID 34079125]; KDSR (BioGRID) [PMID 26344197]; KLC1 (BioGRID) [PMID 36168628]; KLF16 (IntAct/BioGRID) [PMID 35140242]; KPNA2 (BioGRID) [PMID 36168628]; KPNA5 (IntAct) [PMID 25158218]; KRTCAP2 (BioGRID) [PMID 34079125, 35271311]; KTN1 (BioGRID) [PMID 34079125]; LAMC1 (BioGRID) [PMID 36168628]; LAMP1 (IntAct/BioGRID) [PMID 29568061]; LAS1L (BioGRID) [PMID 35271311]; LBR (BioGRID) [PMID 34079125]; LEMD3 (BioGRID) [PMID 34079125]; LGALS9 (BioGRID) [PMID 31995728]; LGALSL (BioGRID) [PMID 36168628]; LIN54 (IntAct/BioGRID) [PMID 28514442, 33961781]; LIN9 (IntAct/BioGRID) [PMID 28514442, 33961781]; LINC00632 (BioGRID) [PMID 36527092].
RPN2 interacts with LIPA (BioGRID) [PMID 36168628]; LMAN1 (BioGRID) [PMID 34079125]; LMBR1L (BioGRID) [PMID 31073040]; LMF2 (BioGRID) [PMID 34079125]; LMNA (BioGRID) [PMID 34079125]; LMNB1 (BioGRID) [PMID 34079125]; LMNB2 (BioGRID) [PMID 34079125]; LNPEP (BioGRID) [PMID 36168628]; LNPK (BioGRID) [PMID 34079125, 36168628]; LPCAT1 (BioGRID) [PMID 34079125]; LRRC15 (IntAct/BioGRID) [PMID 28514442, 33961781]; LRRC31 (BioGRID) [PMID 33005030]; LRRC59 (BioGRID) [PMID 34079125]; LRRC8D (BioGRID) [PMID 34079125]; LSG1 (BioGRID) [PMID 34079125]; LSM2 (BioGRID) [PMID 36168628]; LTB4R2 (IntAct/BioGRID) [PMID 28298427]; LTK (IntAct/BioGRID) [PMID 35384245]; LYG2 (IntAct/BioGRID) [PMID 28514442, 33961781]; MACO1 (BioGRID) [PMID 34079125]; MAD2L1 (BioGRID) [PMID 36168628]; MAD2L2 (BioGRID) [PMID 30154076]; MAGEA6 (IntAct) [PMID 17353931]; MAGED2 (BioGRID) [PMID 36168628]; MAGOHB (BioGRID) [PMID 36168628].
RPN2 interacts with MAGT1 (IntAct/BioGRID) [PMID 31831667, 33961781, 34079125, 35271311]; MAPT (IntAct) [PMID 35063084]; MARCKS (BioGRID) [PMID 36168628]; MASP1 (BioGRID) [PMID 36168628]; MBOAT2 (BioGRID) [PMID 34079125]; MBOAT7 (BioGRID) [PMID 34079125]; MCM2 (BioGRID) [PMID 25963833]; MECOM (BioGRID) [PMID 30462309]; MEPCE (BioGRID) [PMID 29845934]; METTL14 (IntAct/BioGRID) [PMID 29507755]; MGST1 (BioGRID) [PMID 31536960]; MGST3 (IntAct/BioGRID) [PMID 29568061]; MIA3 (BioGRID) [PMID 34079125]; MKI67 (IntAct/BioGRID) [PMID 26949251]; MLEC (IntAct/BioGRID) [PMID 22988243, 28514442, 31831667, 33961781, 35271311]; MMGT1 (BioGRID) [PMID 27342126, 34079125]; MMS19 (BioGRID) [PMID 22678362]; MOB3C (BioGRID) [PMID 37536630]; MOGS (BioGRID) [PMID 35271311]; MOSPD2 (BioGRID) [PMID 34079125]; MRPL11 (BioGRID) [PMID 36168628]; MRPL20 (BioGRID) [PMID 36168628]; MRPL22 (BioGRID) [PMID 36168628]; MRPL48 (BioGRID) [PMID 36168628]; MTDH (BioGRID) [PMID 34079125].
RPN2 interacts with MTX1 (BioGRID) [PMID 31536960]; MXRA7 (BioGRID) [PMID 34079125, 36168628]; MYBL2 (BioGRID) [PMID 35271311]; MYC (IntAct/BioGRID) [PMID 17314511, 36424410]; MYO1B (BioGRID) [PMID 36168628]; NBAS (BioGRID) [PMID 34079125]; NCEH1 (BioGRID) [PMID 36168628]; NCKAP1 (BioGRID) [PMID 36168628]; NCLN (BioGRID) [PMID 26344197, 35271311]; NDC1 (BioGRID) [PMID 34079125]; NDRG1 (IntAct/BioGRID/HPRD) [PMID 17220478]; NES (BioGRID) [PMID 36168628]; NEU2 (IntAct/BioGRID) [PMID 28514442, 33961781]; NFXL1 (BioGRID) [PMID 35271311]; NGFR (IntAct/BioGRID) [PMID 21900206]; NIBAN1 (BioGRID) [PMID 36168628]; NIBAN2 (BioGRID) [PMID 36168628]; NME2 (IntAct) [PMID 17353931]; NNT (BioGRID) [PMID 36168628]; NOP56 (BioGRID) [PMID 34079125]; NPC1 (BioGRID) [PMID 33144569]; NR2C2 (BioGRID) [PMID 30463901]; NR3C1 (BioGRID) [PMID 35124280]; NRAS (BioGRID) [PMID 36168628]; NSDHL (BioGRID) [PMID 34079125].
RPN2 interacts with NT5E (BioGRID) [PMID 36168628]; NTRK1 (IntAct/BioGRID) [PMID 25921289, 35384245]; NTRK3 (IntAct/BioGRID) [PMID 35384245]; NUDCD2 (BioGRID) [PMID 32665550]; NUP160 (BioGRID) [PMID 34079125]; NUP210 (BioGRID) [PMID 34079125]; OAT (BioGRID) [PMID 36168628]; ORMDL2 (IntAct/BioGRID) [PMID 28514442, 33961781]; OSBPL11 (BioGRID) [PMID 36168628]; OSBPL8 (BioGRID) [PMID 34079125]; OSBPL9 (BioGRID) [PMID 34079125, 36168628]; OST4 (IntAct/BioGRID) [PMID 31831667, 35271311]; OSTC (IntAct/BioGRID) [PMID 31831667, 35271311]; OTUB1 (IntAct) [PMID 26752685]; P2RY6 (IntAct/BioGRID) [PMID 30833792]; PAAF1 (BioGRID) [PMID 36168628]; PABPC4 (BioGRID) [PMID 36168628]; PABPN1 (BioGRID) [PMID 36168628]; PACRGL (BioGRID) [PMID 35271311]; PAPSS2 (BioGRID) [PMID 36168628]; PARP16 (BioGRID) [PMID 34079125]; PARP4 (BioGRID) [PMID 36168628]; PBDC1 (BioGRID) [PMID 36168628]; PBK (BioGRID) [PMID 36168628]; PBXIP1 (BioGRID) [PMID 34079125].
RPN2 interacts with PC (BioGRID) [PMID 26344197]; PCMTD1 (BioGRID) [PMID 36168628]; PDE3B (BioGRID) [PMID 34079125]; PDE4B (BioGRID) [PMID 34039624]; PDHA1 (IntAct/BioGRID) [PMID 29128334]; PDIA3 (IntAct/BioGRID) [PMID 22045338, 22939629]; PDIA4 (BioGRID) [PMID 34079125]; PDLIM4 (BioGRID) [PMID 36168628]; PDZD8 (BioGRID) [PMID 34079125]; PEA15 (BioGRID) [PMID 36168628]; PFDN5 (BioGRID) [PMID 36168628]; PFN2 (BioGRID) [PMID 36168628]; PGRMC1 (BioGRID) [PMID 34079125, 35271311]; PGRMC2 (BioGRID) [PMID 34079125, 35271311]; PHLDA3 (IntAct) [PMID 17353931]; PICALM (BioGRID) [PMID 35271311]; PIGU (BioGRID) [PMID 34079125]; PINK1 (BioGRID) [PMID 31300519]; PITPNB (BioGRID) [PMID 36168628]; PKD2 (BioGRID) [PMID 34079125]; PKMYT1 (BioGRID) [PMID 34079125]; PLA2G4A (BioGRID) [PMID 36168628]; PLAGL1 (BioGRID) [PMID 35271311]; PLCB3 (BioGRID) [PMID 36168628]; PLD3 (BioGRID) [PMID 34079125].
RPN2 interacts with PLD4 (BioGRID) [PMID 35007762]; PLEKHA4 (BioGRID) [PMID 31091453]; PLEKHG6 (IntAct/BioGRID) [PMID 32203420]; PLOD1 (BioGRID) [PMID 36168628]; PLP2 (BioGRID) [PMID 36168628]; PLXNB2 (BioGRID) [PMID 34079125]; PMAIP1 (BioGRID) [PMID 32913203]; PMVK (BioGRID) [PMID 36168628]; PODXL (BioGRID) [PMID 36168628]; POMK (IntAct/BioGRID) [PMID 32707033]; POR (BioGRID) [PMID 34079125, 35271311]; POTEE (BioGRID) [PMID 36168628]; PPEF1 (IntAct/BioGRID) [PMID 28330616]; PPFIBP1 (BioGRID) [PMID 36168628]; PPM1G (BioGRID) [PMID 36168628]; PPP1R12A (BioGRID) [PMID 36168628]; PPP1R14B (BioGRID) [PMID 36168628]; PPP2CB (BioGRID) [PMID 36168628]; PPP2R1A (BioGRID) [PMID 26344197]; PPP2R5C (BioGRID) [PMID 36168628]; PPP2R5E (BioGRID) [PMID 36168628]; PRAF2 (BioGRID) [PMID 34079125, 36168628]; PRC1 (BioGRID) [PMID 31586073]; PREB (BioGRID) [PMID 34079125]; PRKAR1A (BioGRID) [PMID 36168628].
RPN2 interacts with PRKCD (BioGRID) [PMID 36168628]; PRKCZ (IntAct/BioGRID) [PMID 32707033]; PRKN (BioGRID) [PMID 35256949, 35509820]; PRXL2A (BioGRID) [PMID 34079125]; PSEN1 (IntAct/BioGRID) [PMID 25959826]; PSMC1 (IntAct) [PMID 24811749]; PSMC2 (IntAct) [PMID 24811749]; PSMC3 (IntAct) [PMID 24811749]; PSMC4 (IntAct/BioGRID) [PMID 24811749, 32631902]; PSMC5 (IntAct) [PMID 24811749]; PSMC6 (IntAct) [PMID 24811749]; PSMD11 (IntAct) [PMID 24811749]; PSMD12 (IntAct) [PMID 24811749]; PSMD13 (IntAct) [PMID 24811749]; PSMD14 (IntAct/BioGRID) [PMID 24811749, 30745168]; PSMD3 (IntAct) [PMID 24811749]; PSMD4 (IntAct) [PMID 24811749]; PSMD5 (BioGRID) [PMID 36168628]; PSMD6 (IntAct) [PMID 24811749]; PSMD7 (IntAct/BioGRID) [PMID 24811749, 36168628]; PSMD8 (IntAct) [PMID 24811749]; PSME3 (IntAct) [PMID 24811749]; PTDSS1 (BioGRID) [PMID 34079125]; PTEN (BioGRID) [PMID 31685992]; PTPN1 (BioGRID) [PMID 34079125].
RPN2 interacts with PTPN2 (BioGRID) [PMID 34079125]; PTPN5 (IntAct/BioGRID) [PMID 28330616]; PTPRN (IntAct/BioGRID) [PMID 27880917]; PTPRO (BioGRID) [PMID 28675297]; PTRH2 (BioGRID) [PMID 36168628]; PURB (BioGRID) [PMID 36168628]; PYCR1 (BioGRID) [PMID 36168628]; RAB11B (BioGRID) [PMID 34079125]; RAB13 (BioGRID) [PMID 36168628]; RAB1A (BioGRID) [PMID 26344197]; RAB1B (BioGRID) [PMID 26344197]; RAB2A (BioGRID) [PMID 35271311]; RAB3A (BioGRID) [PMID 35271311]; RAB3GAP1 (BioGRID) [PMID 34079125]; RAB3GAP2 (BioGRID) [PMID 34079125]; RAB5B (BioGRID) [PMID 36168628]; RAB5IF (IntAct) [PMID 17353931]; RAB7A (IntAct/BioGRID) [PMID 26496610, 34079125]; RAB8A (BioGRID) [PMID 36168628]; RABL3 (BioGRID) [PMID 34079125]; RAC1 (BioGRID) [PMID 36168628]; RAC2 (BioGRID) [PMID 31871319]; RAI14 (BioGRID) [PMID 36168628]; RB1CC1 (BioGRID) [PMID 34226595]; RBBP4 (IntAct/BioGRID) [PMID 21900206].
RPN2 interacts with RBM14 (BioGRID) [PMID 35271311]; RBM39 (BioGRID) [PMID 36168628]; RBM4B (BioGRID) [PMID 35271311]; RCHY1 (BioGRID) [PMID 21988832]; RCN1 (BioGRID) [PMID 26344197]; RDH13 (BioGRID) [PMID 26344197]; RECQL (BioGRID) [PMID 36168628]; RECQL4 (BioGRID) [PMID 29229926]; REEP5 (BioGRID) [PMID 34079125, 36168628]; RELA (BioGRID) [PMID 36168628]; RETREG1 (BioGRID) [PMID 34079125]; RHOA (BioGRID) [PMID 21988832, 31871319]; RNF113A (BioGRID) [PMID 35819319]; RNF185 (BioGRID) [PMID 17558393]; RNF4 (BioGRID) [PMID 29180619]; ROR2 (IntAct/BioGRID) [PMID 35384245]; RPLP0 (BioGRID) [PMID 26344197]; RPN1 (IntAct/BioGRID) [PMID 22939629, 24811749, 26344197, 28514442, 31831667, 32788342 and 3 more]; RPS21 (BioGRID) [PMID 36168628]; RPS26 (BioGRID) [PMID 36168628]; RPS4X (BioGRID) [PMID 34079125]; RRBP1 (BioGRID) [PMID 34079125]; RRP1 (BioGRID) [PMID 35271311]; RSAD2 (BioGRID) [PMID 31812350]; RTN3 (BioGRID) [PMID 34079125].
RPN2 interacts with RTN4 (BioGRID) [PMID 34079125]; RUFY1 (BioGRID) [PMID 36282215]; RUSF1 (BioGRID) [PMID 34079125]; RYBP (IntAct) [PMID 34316702]; S100A13 (BioGRID) [PMID 36168628]; S100B (BioGRID) [PMID 36168628]; SAP18 (IntAct/BioGRID) [PMID 17353931]; SAR1B (BioGRID) [PMID 34079125]; SBDS (BioGRID) [PMID 36168628]; SCAMP3 (BioGRID) [PMID 36168628]; SCCPDH (BioGRID) [PMID 36168628]; SCD (BioGRID) [PMID 35271311]; SCFD1 (BioGRID) [PMID 34079125, 35271311]; SCRN1 (BioGRID) [PMID 36168628]; SDHA (IntAct/BioGRID) [PMID 29128334]; SEC16A (BioGRID) [PMID 34079125]; SEC22B (BioGRID) [PMID 34079125]; SEC23A (BioGRID) [PMID 36168628]; SEC24A (BioGRID) [PMID 36168628]; SEC24B (BioGRID) [PMID 35271311]; SEC61B (BioGRID) [PMID 34079125, 35271311]; SEC62 (BioGRID) [PMID 34079125]; SEC63 (BioGRID) [PMID 34079125]; SEM1 (IntAct) [PMID 24811749]; SENP2 (BioGRID) [PMID 34079125].
RPN2 interacts with SERPINA7 (BioGRID) [PMID 36168628]; SERPINB2 (BioGRID) [PMID 36168628]; SFT2D2 (BioGRID) [PMID 36168628]; SGCA (BioGRID) [PMID 33961781]; SGTA (BioGRID) [PMID 36168628]; SH3GL1 (BioGRID) [PMID 36168628]; SH3PXD2A (BioGRID) [PMID 36168628]; SIRT7 (BioGRID) [PMID 22586326]; SLC12A2 (BioGRID) [PMID 34079125]; SLC15A3 (IntAct/BioGRID) [PMID 30833792]; SLC16A11 (IntAct) [PMID 28666119]; SLC22A2 (BioGRID) [PMID 31318583]; SLC22A9 (BioGRID) [PMID 33961781]; SLC25A1 (BioGRID) [PMID 27684187]; SLC25A12 (BioGRID) [PMID 36168628]; SLC25A13 (BioGRID) [PMID 36168628]; SLC25A24 (BioGRID) [PMID 36168628]; SLC25A4 (BioGRID) [PMID 36168628]; SLC2A1 (BioGRID) [PMID 36168628]; SLC30A9 (BioGRID) [PMID 34079125]; SLC33A1 (BioGRID) [PMID 34079125]; SLC35B2 (BioGRID) [PMID 36168628]; SLC39A10 (BioGRID) [PMID 34079125]; SLC39A14 (BioGRID) [PMID 34079125]; SLC3A2 (BioGRID) [PMID 34079125].
RPN2 interacts with SLC44A1 (BioGRID) [PMID 36168628]; SLC4A2 (BioGRID) [PMID 34079125]; SLC4A7 (BioGRID) [PMID 34079125]; SLC6A15 (BioGRID) [PMID 34079125]; SLC6A8 (BioGRID) [PMID 34079125]; SLC7A5 (BioGRID) [PMID 36168628]; SLC9A1 (BioGRID) [PMID 34079125]; SMCR8 (BioGRID) [PMID 34079125]; SMG7 (BioGRID) [PMID 35271311]; SMIM12 (BioGRID) [PMID 34079125]; SMIM22 (IntAct) [PMID 29765154]; SMO (IntAct/BioGRID) [PMID 28298427]; SMPD2 (IntAct/BioGRID) [PMID 28514442, 33961781, 34079125]; SMPD4 (BioGRID) [PMID 34079125]; SMU1 (BioGRID) [PMID 37689310]; SMURF1 (BioGRID) [PMID 34662580]; SNAP47 (BioGRID) [PMID 34079125]; SNRNP200 (IntAct) [PMID 24811749]; SNX19 (BioGRID) [PMID 34079125]; SNX8 (BioGRID) [PMID 36168628]; SOAT1 (IntAct/BioGRID) [PMID 29128334, 34079125]; SPCS2 (BioGRID) [PMID 34079125]; SPTAN1 (BioGRID) [PMID 26344197, 36168628]; SPTBN1 (BioGRID) [PMID 36168628]; SPTLC1 (BioGRID) [PMID 35271311].
RPN2 interacts with SRP68 (BioGRID) [PMID 36168628]; SRPRA (BioGRID) [PMID 34079125]; SRPRB (BioGRID) [PMID 34079125]; SSR1 (BioGRID) [PMID 34079125, 35271311]; SSR3 (BioGRID) [PMID 35271311]; SSR4 (BioGRID) [PMID 26344197, 35271311]; STAM2 (BioGRID) [PMID 36168628]; STAT1 (BioGRID) [PMID 36168628]; STAU1 (BioGRID) [PMID 36168628, 36232890]; STAU2 (BioGRID) [PMID 35271311]; STBD1 (BioGRID) [PMID 34079125]; STIM1 (BioGRID) [PMID 34079125]; STIM2 (BioGRID) [PMID 34079125]; STIP1 (BioGRID) [PMID 33239621]; STON2 (BioGRID) [PMID 36168628]; STT3A (IntAct/BioGRID) [PMID 31831667, 34079125, 35271311]; STT3B (IntAct/BioGRID) [PMID 22939629, 31831667, 33961781, 34079125, 35271311, 36168628]; STX18 (BioGRID) [PMID 34079125]; STX5 (BioGRID) [PMID 34079125]; SUB1 (BioGRID) [PMID 36168628]; SUCO (BioGRID) [PMID 34079125]; SUN1 (BioGRID) [PMID 34079125]; SURF4 (BioGRID) [PMID 36168628]; SYAP1 (BioGRID) [PMID 34079125]; SYNE1 (BioGRID) [PMID 34079125].
RPN2 interacts with SYNE2 (BioGRID) [PMID 34079125]; SYNE3 (BioGRID) [PMID 34079125]; TAB1 (BioGRID) [PMID 36168628]; TACC1 (IntAct/BioGRID) [PMID 28514442, 33961781, 34079125]; TAPT1 (BioGRID) [PMID 34079125]; TAX1BP3 (BioGRID) [PMID 36168628]; TBCD (BioGRID) [PMID 36168628]; TBK1 (BioGRID) [PMID 37506885]; TBL2 (BioGRID) [PMID 34079125]; TCF3 (BioGRID) [PMID 22354994]; TCTN1 (IntAct/BioGRID) [PMID 26638075]; TCTN2 (IntAct/BioGRID) [PMID 26638075, 33961781]; TCTN3 (IntAct/BioGRID) [PMID 26638075]; TEX101 (IntAct/BioGRID) [PMID 30097533]; TEX264 (BioGRID) [PMID 34079125]; TFCP2 (BioGRID) [PMID 31501420]; TGOLN2 (IntAct/BioGRID) [PMID 29568061, 35696571]; THEM4 (BioGRID) [PMID 36168628]; TIA1 (BioGRID) [PMID 35271311]; TICAM2 (BioGRID) [PMID 36168628]; TIPARP (BioGRID) [PMID 35439318]; TKFC (BioGRID) [PMID 36168628]; TM9SF2 (BioGRID) [PMID 22939629, 36168628]; TM9SF4 (IntAct/BioGRID) [PMID 26496610, 36168628]; TMBIM4 (IntAct/BioGRID) [PMID 17353931].
RPN2 interacts with TMCO1 (BioGRID) [PMID 34079125]; TMED7 (BioGRID) [PMID 36168628]; TMED7-TICAM2 (BioGRID) [PMID 36168628]; TMEM106B (BioGRID) [PMID 33545068]; TMEM109 (BioGRID) [PMID 34079125]; TMEM199 (BioGRID) [PMID 34079125]; TMEM201 (BioGRID) [PMID 34079125]; TMEM209 (BioGRID) [PMID 34079125]; TMEM214 (BioGRID) [PMID 34079125]; TMEM230 (BioGRID) [PMID 34079125]; TMEM258 (IntAct/BioGRID) [PMID 26472760, 28514442, 31831667, 33961781]; TMEM35B (BioGRID) [PMID 34079125]; TMEM38B (BioGRID) [PMID 34079125]; TMEM41B (BioGRID) [PMID 30352685]; TMEM43 (BioGRID) [PMID 35271311]; TMEM70 (BioGRID) [PMID 36168628]; TMEM9 (BioGRID) [PMID 34079125]; TMEM9B (BioGRID) [PMID 34079125]; TMPO (BioGRID) [PMID 34079125, 35271311]; TMPRSS11B (BioGRID) [PMID 34709727]; TMPRSS2 (BioGRID) [PMID 34709727]; TMX1 (BioGRID) [PMID 34079125]; TMX3 (BioGRID) [PMID 34079125]; TMX4 (BioGRID) [PMID 34079125]; TNIK (IntAct) [PMID 17353931].
RPN2 interacts with TOMM22 (IntAct/BioGRID) [PMID 29568061, 31536960]; TOMM34 (BioGRID) [PMID 36168628]; TOMM40 (BioGRID) [PMID 31536960]; TOMM5 (BioGRID) [PMID 31536960]; TOMM6 (BioGRID) [PMID 31536960]; TONSL (BioGRID) [PMID 35271311]; TOP1 (BioGRID) [PMID 36168628]; TOR1AIP1 (BioGRID) [PMID 34079125, 35271311]; TOR1AIP2 (BioGRID) [PMID 34079125]; TP53 (BioGRID) [PMID 32807901]; TP53I11 (BioGRID) [PMID 34079125]; TPM1 (BioGRID) [PMID 36168628]; TPM2 (BioGRID) [PMID 36168628]; TRIM13 (BioGRID) [PMID 34079125]; TRIM14 (BioGRID) [PMID 29053956]; TRIM31 (BioGRID) [PMID 34650049]; TRIM37 (BioGRID) [PMID 33194618]; TRIM67 (BioGRID) [PMID 36215168]; TRMT112 (BioGRID) [PMID 36168628]; TRPM7 (BioGRID) [PMID 34079125]; TSC22D1 (IntAct) [PMID 17353931]; TUBA1C (BioGRID) [PMID 34079125]; TUBB2A (BioGRID) [PMID 36168628]; TUBB2B (BioGRID) [PMID 36168628]; TUBB3 (BioGRID) [PMID 36168628].
RPN2 interacts with TUSC3 (IntAct/BioGRID) [PMID 28514442, 33961781, 35271311]; TXLNA (BioGRID) [PMID 36168628]; TYMS (BioGRID) [PMID 36168628]; TYRO3 (IntAct/BioGRID) [PMID 35384245]; TYW1 (BioGRID) [PMID 34079125]; UAP1L1 (BioGRID) [PMID 36168628]; UBAC2 (IntAct/BioGRID) [PMID 22119785]; UBB (BioGRID) [PMID 34079125]; UBE2J1 (BioGRID) [PMID 34079125]; UBIAD1 (BioGRID) [PMID 34079125]; UBL4A (BioGRID) [PMID 23246001]; UBQLN2 (IntAct/BioGRID) [PMID 24811749, 36168628]; UBR4 (BioGRID) [PMID 36168628]; UBXN4 (BioGRID) [PMID 34079125]; UBXN8 (BioGRID) [PMID 34079125]; UFL1 (BioGRID) [PMID 34079125]; UGT8 (BioGRID) [PMID 34079125]; UMPS (BioGRID) [PMID 36168628]; UNC93B1 (IntAct/BioGRID) [PMID 30833792]; UQCRC2 (BioGRID) [PMID 26344197]; USE1 (BioGRID) [PMID 34079125]; USP33 (BioGRID) [PMID 34079125]; USP9X (BioGRID) [PMID 36168628]; VAMP3 (BioGRID) [PMID 34079125]; VANGL1 (BioGRID) [PMID 34079125].
RPN2 interacts with VANGL2 (BioGRID) [PMID 34079125]; VAPA (BioGRID) [PMID 26344197, 34079125, 35271311]; VAPB (BioGRID) [PMID 24885147, 34079125, 36168628]; VCP (BioGRID) [PMID 26344197]; VDAC1 (IntAct/BioGRID) [PMID 29128334]; VDAC2 (BioGRID) [PMID 31536960]; VDAC3 (BioGRID) [PMID 31536960]; VEZT (BioGRID) [PMID 34079125]; VIRMA (BioGRID) [PMID 29507755]; VKORC1L1 (BioGRID) [PMID 34079125]; VMA21 (BioGRID) [PMID 34079125]; VMP1 (BioGRID) [PMID 34079125]; VRK2 (BioGRID) [PMID 34079125, 35271311]; VSIG8 (IntAct/BioGRID) [PMID 28514442, 33961781]; VTCN1 (BioGRID) [PMID 32938586]; WDR11 (BioGRID) [PMID 36168628]; WDR41 (BioGRID) [PMID 34079125]; WDR5 (BioGRID) [PMID 37689310]; WEE2-AS1 (BioGRID) [PMID 36168628]; WLS (BioGRID) [PMID 34079125]; WWOX (BioGRID) [PMID 30619736, 34079125]; WWP2 (BioGRID) [PMID 31048545]; XRN2 (BioGRID) [PMID 36168628]; YAP1 (BioGRID) [PMID 31501420]; YIPF5 (BioGRID) [PMID 36168628].
RPN2 interacts with YKT6 (BioGRID) [PMID 34079125]; ZBTB2 (BioGRID) [PMID 33301849]; ZBTB8OS (BioGRID) [PMID 36168628]; ZC3H18 (BioGRID) [PMID 29298432]; ZC3HAV1 (BioGRID) [PMID 34079125, 35271311]; ZFYVE27 (BioGRID) [PMID 34079125]; ZMPSTE24 (BioGRID) [PMID 34079125]; ZNF598 (BioGRID) [PMID 28685749]; ZNF687 (BioGRID) [PMID 35271311]; ZNF746 (BioGRID) [PMID 25315684]; ZRANB1 (BioGRID) [PMID 35944360].
RPN2 is in a complex with CANX (CORUM) [PMID 22016385]; DAD1 (IntAct/CORUM) [PMID 12887896, 14681455, 27085638, 31831667]; DDOST (IntAct/CORUM) [PMID 12887896, 14681455, 22016385, 27085638, 31831667]; DERL1 (CORUM) [PMID 22016385]; DERL2 (CORUM) [PMID 22016385]; MAGT1 (IntAct/CORUM) [PMID 12887896, 14681455, 27085638, 31831667]; MLEC (IntAct) [PMID 14681455, 27085638, 31831667]; OST4 (IntAct) [PMID 14681455, 27085638, 31831667]; OSTC (IntAct) [PMID 14681455, 27085638, 31831667]; RPN1 (IntAct/CORUM) [PMID 12887896, 14681455, 22016385, 27085638, 31831667]; SELENOK (CORUM) [PMID 22016385]; SELENOS (CORUM) [PMID 22016385]; STT3A (IntAct/CORUM) [PMID 12887896, 14681455, 22016385, 27085638, 31831667]; STT3B (IntAct/CORUM) [PMID 12887896, 14681455, 27085638, 31831667]; TMEM258 (IntAct) [PMID 14681455, 27085638, 31831667]; TUSC3 (CORUM) [PMID 12887896]; VCP (CORUM) [PMID 22016385].